Organism: Xenopus laevis
Source: Alliance of Genome Resources disease annotations
Evidence codes: IEA electronic annotation

Associated genes (2):
- maf.L (v-maf avian musculoaponeurotic fibrosarcoma oncogene homolog L homeolog): implicated via orthology, IEA based on MAF (Hsa)
- maf.S (v-maf avian musculoaponeurotic fibrosarcoma oncogene homolog S homeolog): implicated via orthology, IEA based on MAF (Hsa)

Disease: cataract 21 multiple types
A cataract that has material basis in heterozygous mutation in the MAF gene on chromosome 16q23.
Identifier: DOID:0110256
Synonyms: cataract 21 multiple types, with or without microcornea; CCA4; congenital cataract, cerulean type, 4; CTRCT21; pulverulent cataract, juvenile-onset
Parent terms: is a autosomal dominant disease; is a cataract
